Organism: Homo sapiens
Source: Enrichr library Rare Diseases GeneRIF ARCHS4 Predictions
Set type: genes associated with a disease
Resource: https://www.ncbi.nlm.nih.gov/gene/about-generif

Genes (200):
ABCA2 ADAM11 ADCY1 ADGRB2 ADGRL1 ADORA1 AGAP2 AK5 ANK2 APBA1 APBB1 APLP1 ARHGEF25 ARHGEF4 ARNT2 ASPNAT ATP1A3 ATP1B2 ATP2B2 ATP2B3 B3GAT1 BRSK1 BRSK2 BSN CA11
CABP1 CACNG7 CADM2 CADM3 CALM1 CALM3 CALY CAMK2A CAMK2B CAMK2N1 CAMKK2 CASKIN1 CCK CDK5R2 CEND1 CHD5 CHN1 CHRM1 CLIP3 CLSTN3 CNTNAP1 CPLX1 CPLX2 CPNE6 DDN
DIRAS1 DIRAS2 DLG4 DLGAP1 DLGAP3 DNAJB2 DNAJC6 DNM1 DOCK3 ENO2 EPB41L1 FAIM2 FAM131B FAM163B FBXL16 GABBR1 GABRA1 GABRD GALNT17 GAS7 GDI1 GNAO1 GPRC5B GRIN1 GRIN2A
HAPLN4 HCN2 HPCA HPCAL4 IDS IQSEC3 JPH3 JPH4 KCNA1 KCNA2 KCNC1 KCNH3 KCNJ4 KCNJ9 KCNQ2 KCNS1 KCNT1 KIAA0513 KIF1A KIF1B KIF3C KIF5A KNDC1 LGI3 LMTK3
LYNX1 MAP1A MAP3K10 MAPK8IP1 MAPK8IP2 MAPRE3 MAPT MBP MTURN NAPB NCDN NCS1 NDRG2 NDRG4 NFASC NGEF NPTX1 NPTXR NRGN NRXN2 NYAP1 OLFM1 PACSIN1 PAQR6 PCDHGC5
PDZD4 PEX5L PHF24 PHYHIP PIANP PLEKHB1 PNMA8B PPFIA3 PPFIA4 PPP2R2C PREPL PRKAR1B PRRT2 PSD RAB3A RAB6B RAPGEF4 RASGRF1 RBFOX1 RBFOX3 RIMS3 RP5-1187M17.10 RPH3A RUNDC3A SCAMP5
SCN2A SCN2B SEPTIN3 SEPTIN4 SEPTIN5 SLC12A5 SLC17A7 SLC1A2 SLC22A17 SLC25A23 SLC6A1 SLC6A17 SLC6A7 SLC8A2 SNAP25 SNAP91 SNCB SNPH SPTAN1 SPTBN4 SRCIN1 STMN3 STX1B STXBP1 SULT4A1
SV2A SV2B SYN1 SYN2 SYNGR1 SYNPR SYP SYT1 SYT11 TEF THRA TMEM130 TMEM151A TMEM151B TMEM59L TMOD2 TPPP TUBB4A UNC13A UNC5A VAMP2 VSNL1 YWHAG YWHAH ZNF365

Set: Benign familial infantile epilepsy
